Organism: Schizosaccharomyces pombe
Source: PomBase single-locus phenotype annotations

Genes whose perturbation gives this phenotype (134):
- acb1 (acyl-coenzyme A binding protein): acb1delta (deletion, cell growth assay) PMID:37787768
- ade10 (bifunctional IMP cyclohydrolase/phosphoribosylaminoimidazolecarboxamideformyltransferase): ade10delta (deletion, cell growth assay) PMID:37787768
- ade4 (amidophosphoribosyltransferase Ade4): ade4delta (deletion, cell growth assay) PMID:37787768
- alm1 (nucleoporin Alm1): alm1delta (deletion, cell growth assay) PMID:37787768
- alp31 (tubulin-specific chaperone cofactor A Alp31): alp31delta (deletion, cell growth assay) PMID:37787768
- atf1 (Atf-CREB family transcription factor Atf1): atf1delta (deletion, cell growth assay) PMID:37787768
- atg1 (autophagy serine/threonine protein kinase Atg1): atg1delta (deletion, cell growth assay) PMID:37787768
- atp11 (F1-ATPase chaperone Atp11): atp11delta (deletion, cell growth assay) PMID:37787768
- atp4 (F0-ATPase subunit atp4): atp4delta (deletion, cell growth assay) PMID:37787768
- brl2 (histone H2B-K119 ubiquitin ligase complex (HULC) subunit, ubiquitin-protein ligase E3 Brl2): brl2delta (deletion, cell growth assay) PMID:37787768
- bst1 (GPI inositol deacylase): bst1delta (deletion, cell growth assay) PMID:37787768
- bud20 (zinc finger ribosome biogenesis protein): bud20delta (deletion, cell growth assay) PMID:37787768
- cap1 (adenylyl cyclase-associated protein Cap1): cap1delta (deletion, cell growth assay) PMID:37787768
- cbp8 (protein Cbp8): cbp8delta (deletion, cell growth assay) PMID:37787768
- ccq1 (shelterin complex HEAT repeat subunit Ccq1): ccq1delta (deletion, cell growth assay) PMID:37787768
- cdt2 (WD repeat protein Cdt2): cdt2delta (deletion, cell growth assay) PMID:37787768
- ckb1 (CK2 family regulatory subunit Ckb1): ckb1delta (deletion, cell growth assay) PMID:37787768
- ckk2 (calcium/calmodulin-dependent (CaMKK) protein kinase kinase Ckk2/Ppk34): ckk2delta (deletion, cell growth assay) PMID:37787768
- cmc2 (cytochrome c oxidase biogenesis protein cmc2): cmc1delta (deletion, cell growth assay) PMID:37787768
- coq10 (ubiquinone-binding protein Coq10): coq10delta (deletion, cell growth assay) PMID:37787768
- coq8 (protein kinase COQ8): coq8delta (deletion, cell growth assay) PMID:37787768
- cox18 (protein Cox18): cox18delta (deletion, cell growth assay) PMID:37787768
- cph1 (Clr6 histone deacetylase-associated PHD protein-1 Cph1): cph1delta (deletion, cell growth assay) PMID:37787768
- csk1 (cyclin-dependent kinase-activating kinase Csk1): csk1delta (deletion, cell growth assay) PMID:37787768
- ctr6 (Cu transporter Ctr6): ctr6delta (deletion, cell growth assay) PMID:37787768
- dad1 (DASH complex subunit Dad1): dad1delta (deletion, cell growth assay) PMID:37787768
- dbl2 (DNA recombination protein Dbl2): dbl2delta (deletion, cell growth assay) PMID:37787768
- dcd1 (deoxycytidylate deaminase): dcd1delta (deletion, cell growth assay) PMID:37787768
- dcn1 (neddylation protein Dcn1): dcn1delta (deletion, cell growth assay) PMID:37787768
- ecm33 (extracellular leucine-rich repeat domain, receptor L domain-like Ecm33): ecm33delta (deletion, cell growth assay) PMID:37787768
- emi5 (succinate dehydrogenase subunit Emi5): sdh5delta (deletion, cell growth assay) PMID:37787768
- emr1 (ermes regulator Emr1): emr1delta (deletion, cell growth assay) PMID:37787768
- eng1 (cell septum surface endo-1,3-beta-glucanase Eng1): eng1delta (deletion, cell growth assay) PMID:37787768
- erd2 (HDEL receptor): erd2delta (deletion, cell growth assay) PMID:37787768
- erf2 (palmitoyltransferase Erf2): erf2delta (deletion, cell growth assay) PMID:37787768
- frp1 (Fe(3+)-chelate reductase Frp1): frp1delta (deletion, cell growth assay) PMID:37787768
- ght5 (plasma membrane high-affinity glucose/fructose:proton symporter Ght5): ght5delta (deletion, cell growth assay) PMID:37787768
- gos1 (SNARE protein Gos1): gos1delta (deletion, cell growth assay) PMID:37787768
- got1 (transport protein Got1): got1delta (deletion, cell growth assay) PMID:37787768
- gpd1 (glycerol-3-phosphate dehydrogenase Gpd1): gpd1delta (deletion, cell growth assay) PMID:37787768
- grn1 (GTPase Grn1): grn1delta (deletion, cell growth assay) PMID:37787768
- hit1 (HIT zinc finger domain-containing protein): hit1delta (deletion, cell growth assay) PMID:37787768
- hus5 (small ubiquitin-like modifier-conjugating enzyme Hus5): hus5delta (deletion, cell growth assay) PMID:37787768
- imp2 (F-BAR domain protein Imp2): imp2delta (deletion, cell growth assay) PMID:37787768
- ker1 (DNA-directed RNA polymerase I complex subunit Ker1): ker1delta (deletion, cell growth assay) PMID:37787768
- kin1 (MARK/PAR-1 kinase Kin1): kin1delta (deletion, cell growth assay) PMID:37787768
- lon1 (Lon protease): lon1delta (deletion, cell growth assay) PMID:37787768
- loz1 (zf-C2H2 type transcription factor): loz1delta (deletion, cell growth assay) PMID:37787768
- mas5 (DNAJ domain-containing protein Mas5): mas5delta (deletion, cell growth assay) PMID:37787768
- mbx1 (DNA-binding transcription factor, MADS-box Mbx1): mbx1delta (deletion, cell growth assay) PMID:37787768
- med20 (mediator complex subunit Med20): med20delta (deletion, cell growth assay) PMID:37787768
- med6 (mediator complex subunit Med6): med6delta (deletion, cell growth assay) PMID:37787768
- met3 (cystathionine gamma-synthase): met3delta (deletion, cell growth assay) PMID:37787768
- met6 (homoserine O-acetyltransferase Met6): met6delta (deletion, cell growth assay) PMID:37787768
- mhf1 (protein mhf1): mhf1delta (deletion, cell growth assay) PMID:37787768
- mid1 (anillin-related medial ring protein Mid1): mid1delta (deletion, cell growth assay) PMID:37787768
- mpr1 (histidine-containing response regulator phosphotransferase Mpr1): mpr1delta (deletion, cell growth assay) PMID:37787768
- mss116 (ATP-dependent RNA helicase Mss116): mss116delta (deletion, cell growth assay) PMID:37787768
- mus7 (DNA repair protein Mus7/Mms22): mus7delta (deletion, cell growth assay) PMID:37787768
- myo52 (myosin type V): myo52delta (deletion, cell growth assay) PMID:37787768
- myp2 (Myo3-like myosin II heavy chain myp2): myp2delta (deletion, cell growth assay) PMID:37787768
- nbs1 (Mre11 complex BRCT domain subunit Nbs1): nbs1delta (deletion, cell growth assay) PMID:37787768
- ngg1 (SAGA complex subunit Ngg1/Ada3): ngg1delta (deletion, cell growth assay) PMID:37787768
- nop52 (Nop52 family nucleolar protein): nop52delta (deletion, cell growth assay) PMID:37787768
- nse5 (Smc5-6 complex non-SMC subunit Nse5): nse5delta (deletion, cell growth assay) PMID:37787768
- nup37 (nucleoporin): nup37delta (deletion, cell growth assay) PMID:37787768
- ogm4 (ER membrane O-mannosyltransferase Ogm4): ogm4delta (deletion, cell growth assay) PMID:37787768
- paf1 (RNA polymerase II-associated Paf1 complex protein): paf1delta (deletion, cell growth assay) PMID:37787768
- pef1 (cyclin-dependent protein kinase Pho85/PhoA-like Pef1): pef1delta (deletion, cell growth assay) PMID:37787768
- pet801 (mitochondrial carrier, S-adenosylmethionine): pet801delta (deletion, cell growth assay) PMID:37787768
- plb1 (lysophospholipase 1): plb1delta (deletion, cell growth assay) PMID:37787768
- pnk1 (DNA kinase/phosphatase Pnk1): pnk1delta (deletion, cell growth assay) PMID:37787768
- pof3 (F-box protein Pof3): pof3delta (deletion, cell growth assay) PMID:37787768
- pom1 (DYRK family cell polarity protein kinase Pom1): pom1delta (deletion, cell growth assay) PMID:37787768
- ppr2 (PPR repeat-containing protein Ppr2): ppr2delta (deletion, cell growth assay) PMID:37787768
- pre6 (proteasome core particle subunit alpha 4): pre6delta (deletion, cell growth assay) PMID:37787768
- pro1 (gamma-glutamyl phosphate reductase Pro1): pro1delta (deletion, cell growth assay) PMID:37787768
- psg2 (protein psg2): psg2delta (deletion, cell growth assay) PMID:37787768
- pub1 (HECT-type ubiquitin-protein ligase E3 Pub1): pub1delta (deletion, cell growth assay) PMID:37787768
- rad24 (14-3-3 protein Rad24): rad24delta (deletion, cell growth assay) PMID:37787768
- rad55 (DNA recombination mediator, RecA family ATPase Rad55/Rhp55): rad55delta (deletion, cell growth assay) PMID:37787768
- res2 (MBF transcription factor complex subunit Res2): res2delta (deletion, cell growth assay) PMID:37787768
- rex1 (3'-5'- exoribonuclease Rex1): rex1delta (deletion, cell growth assay) PMID:37787768
- rho3 (Rho family GTPase Rho3): rho3delta (deletion, cell growth assay) PMID:37787768
- rhp14 (DNA repair protein): rhp14delta (deletion, cell growth assay) PMID:37787768
- rlc1 (myosin II regulatory light chain Rlc1): rlc1delta (deletion, cell growth assay) PMID:37787768
- rod1 (arrestin/PY protein 1): rod1delta (deletion, cell growth assay) PMID:37787768
- rpa12 (DNA-directed RNA polymerase I core subunit Rpa12): rpa12delta (deletion, cell growth assay) PMID:37787768
- rpl1602 (60S ribosomal protein uL13): rpl1602delta (deletion, cell growth assay) PMID:37787768
- rpl1801 (60S ribosomal protein L18): rpl1801delta (deletion, cell growth assay) PMID:37787768
- rpl2702 (60S ribosomal protein eL27): rpl2702delta (deletion, cell growth assay) PMID:37787768
- rpl3703 (60S ribosomal protein eL37): rpl3703delta (deletion, cell growth assay) PMID:37787768
- rpl39 (60S ribosomal protein eL39 RPL39): rpl39delta (deletion, cell growth assay) PMID:37787768
- rpl4301 (60S ribosomal protein eL43): rpl4301delta (deletion, cell growth assay) PMID:37787768
- rpl702 (60S ribosomal protein L7b): rpl702delta (deletion, cell growth assay) PMID:37787768
- rpl801 (60S ribosomal protein uL2): rpl801delta (deletion, cell growth assay) PMID:37787768
- rps001 (40S ribosomal protein uS2): rps001delta (deletion, cell growth assay) PMID:37787768
- rps3001 (40S ribosomal protein eS30): rps3001delta (deletion, cell growth assay) PMID:37787768
- rsa1 (ribosome assembly protein): rsa1delta (deletion, cell growth assay) PMID:37787768
- rsv1 (DNA-binding transcription repressor Rsv1): rsv1delta (deletion, cell growth assay) PMID:37787768
- sdo1 (SBDS family ribosome maturation protein Sdo1): sdo1delta (deletion, cell growth assay) PMID:37787768
- sec28 (coatomer epsilon subunit protein): sec28delta (deletion, cell growth assay) PMID:37787768
- sft1 (SNARE protein Sft1): sft1delta (deletion, cell growth assay) PMID:37787768
- sft2 (transport protein Sft2): sft2delta (deletion, cell growth assay) PMID:37787768
- sgf73 (SAGA complex deubiquitinating submodule subunit Sgf73): sgf73delta (deletion, cell growth assay) PMID:37787768
- sir1 (sulfite reductase beta subunit Sir1): sir1delta (deletion, cell growth assay) PMID:37787768
- slc1 (1-acylglycerol-3-phosphate O-acyltransferase Slc1): slc1delta (deletion, cell growth assay) PMID:37787768
- sls1 (translation factor Sls1): sls1delta (deletion, cell growth assay) PMID:37787768
- sno1 (glutamine aminotransferase subunit): sno1delta (deletion, cell growth assay) PMID:37787768
- SPOM_SPAC1039.08 (serine acetyltransferase): soa1delta (deletion, cell growth assay) PMID:37787768
- SPOM_SPAC1805.14 (uncharacterized protein): SPAC1805.14delta (deletion, cell growth assay) PMID:37787768
- SPOM_SPAC186.07C (hydroxyacid dehydrogenase): SPAC186.07cdelta (deletion, cell growth assay) PMID:37787768
- SPOM_SPAP27G11.14C (uncharacterized protein): SPAP27G11.14cdelta (deletion, cell growth assay) PMID:37787768
- SPOM_SPBC16H5.08C (ATP-binding cassette sub-family F protein): SPBC16H5.08cdelta (deletion, cell growth assay) PMID:37787768
- SPOM_SPBC18E5.14C (uncharacterized protein): SPBC18E5.14cdelta (deletion, cell growth assay) PMID:37787768
- SPOM_SPBC21B10.15 (uncharacterized protein): SPBC21B10.15delta (deletion, cell growth assay) PMID:37787768
- SPOM_SPBC56F2.05C (transcription factor): SPBC56F2.05cdelta (deletion, cell growth assay) PMID:37787768
- SPOM_SPCC1259.16 (uncharacterized protein): SPCC1259.16delta (deletion, cell growth assay) PMID:37787768
- SPOM_SPCC18.17C (proteasome non-ATPase regulatory subunit): hsm3delta (deletion, cell growth assay) PMID:37787768
- SPOM_SPCC825.01 (ATP-binding cassette protein): SPCC825.01delta (deletion, cell growth assay) PMID:37787768
- ssn6 (transcriptional corepressor Ssn6): ssn6delta (deletion, cell growth assay) PMID:37787768
- tam6 (protein tam6): dmo2delta (deletion, cell growth assay) PMID:37787768
- toe1 (protein toe1): toe1delta (deletion, cell growth assay) PMID:37787768
- trm5 (tRNA (guanine) methyltransferase Trm5): trm5delta (deletion, cell growth assay) PMID:37787768
- trm61 (tRNA (m1A) methyltransferase complex catalytic subunit Trm61): trm61delta (deletion, cell growth assay) PMID:37787768
- tsr401 (20S rRNA accumulation protein 4): tsr401delta (deletion, cell growth assay) PMID:37787768
- ubi4 (ubiquitin): ubi4delta (deletion, cell growth assay) PMID:37787768
- uge1 (UDP-glucose 4-epimerase Uge1): uge1delta (deletion, cell growth assay) PMID:37787768
- vps17 (retromer complex subunit Vps17): vps17delta (deletion, cell growth assay) PMID:37787768
- vps25 (ESCRT-II subunit protein VPS25): vps25delta (deletion, cell growth assay) PMID:37787768
- vps71 (Swr1 complex histone chaperone module subunit Vps71): vps71delta (deletion, cell growth assay) PMID:37787768
- wbp4 (WW domain-binding protein 4): wbp4delta (deletion, cell growth assay) PMID:37787768
- yar1 (ribosome biogenesis protein Yar1): yar1delta (deletion, cell growth assay) PMID:37787768
- ymc1 (transporter Ymc1): ymc1delta (deletion, cell growth assay) PMID:37787768

Phenotype: decreased cell population growth on fructose carbon source
A vegetative cell population growth phenotype in which cell growth is decreased relative to normal in a medium containing fructose as the carbon source.
Identifier: FYPO:0009075
Synonyms: decreased vegetative cell growth on fructose carbon source
Parent terms: is a decreased vegetative cell population growth
